ZZZ3 (zinc finger ZZ-type containing 3)
Homo sapiens, ChEA3 tissue library, all tissues

Content: genes co-expressed with the factor in samples of this tissue

Co-expressed genes (300):
MAP2K6, HSBP1, POT1, SNRPGP14, GOLGA2P2Y, RP11-12A20.4, IFNL4, CSMD3, RO60, MRPS30, PAICSP4, ACVR2B, NDUFB1P2, RPSAP70, NUP155, MGA, FUBP1, LAMTOR5, RPL23AP36, ZNF678, GCNT1, RP11-182J1.14, ZPBP, TRPM7, PHF6,
DDX3X, ITGA6, AC025335.1, NBR2, BIRC6, SMAD5, MED19, HELZ, SMIM15, BMI1, ZNF680, CNOT9, SHPRH, TOR1AIP2, LCORL, ATR, GDAP2, PDE4D, ICE2, LIN7C, MTCO1P25, PTAR1, KDM5B, ACOT11, AFG2A,
AHCTF1, ZNF136, GOLGB1, SMAD2, LNX1, RBM26, VPS13C, PCM1, CPS1, USP1, DMBT1L1, CTB-60B18.22, PZP, THUMPD1, ARL17A, RNF169, KIAA0408, AL354828.1, CEP350, PWWP2A, TRAPPC11, CASP8AP2, LRRC37A5P, ATP11C, CCDC14,
TRIQK, PATJ, CTD-3105H18.14, DNAJB9, PRKD3, RLIM, ALG10B, ARHGAP5, USP33, RP11-9J18.1, POU5F2, RP11-546M4.1, NOX1, ANKRD31, TOGARAM1, PRKAA2, NAA15, QSER1, SSR1, HEATR5A, MBTPS2, RBFOX2, WDR43, RBBP4, POLA1,
PHIP, SEC24A, NSMCE3, NRIP1, SCAF11, TRAV22, PRELID3B, EIF4B, ZFX, LHFPL5, SP3, CHRFAM7A, ZKSCAN3, GTPBP10, ZMYND11, RRM1, MTRR, APPL2, RANBP2, PRKDC, PPIP5K2, GCC2, HSPA9, MRPL42, PIK3C2A,
RP11-876N24.1, ZBTB44, URAD, STK33, L2HGDH, ZNF207, CLCC1, PPP6R3, AL365202.1, ZNF460, RP11-1109M24.7, RP11-90H3.2, TBC1D32, C4BPB, TNPO1, LAMTOR5P1, POP1, WASHC5, NDUFB5, SLC38A1, ZNF451, H2BC4, ORC4, ADAM10, GAN,
ICE1, LARS1, ASCC3, SNX13, PAAF1, ANKRD28, NF1, ANKRD36, PRPF39, PCDHB13, LRP6, ZNF124, KITLG, KRR1, RIF1, ERICH6B, SMG1, HNRNPA3P4, TASOR2, UBE4A, JKAMP, XRCC2, DNAJC10, RABGGTB, LAMA1,
VSTM4, SLC38A2, RSPO2, N4BP2L2, BDP1, AP5S1, SSBP2, CREBZF, RANBP17, RLF, TBL1XR1, NAA25, PLK2, ZNF891, RP11-763B22.7, RBL1, WDR11, PCDH11X, FNDC3A, CEP95, OR10V3P, PALS2, MSANTD4, MDM4, DEPDC1,
ZSCAN12, NPY4R, RP4-800G7.2, ZSCAN9, LINC02898, CPLANE1, RGS17, LINS1, SKIC3, SENP6, ZNF623, HLTF, SMARCA5, CEP97, RPS6KC1, HUS1, TPR, GNAI3, RAVER2, BTLA, ZBTB37, APBB2, WDR36, EIF4E, RHOXF1,
MED13, UBR5, TIGD1, GPBP1, UTP20, SNX29P2, RGPD6, DHX9, ZBTB2, ZNF713, ATAD1, FER, ZEB1, SUN1, CUL4B, USP37, MARCHF7, RP11-231P20.2, ASAH2B, ZNF607, ZCWPW2, ZRANB2, EEF1DP5, DIS3, ZNF708,
NAP1L1, ZNF791, FAM13B, HPS5, TMEM33, ABCE1, VPS13B, CCT5, PLCG2, CEP295, CAPRIN1, HAUS6, ZNF264, LRIG3, HELB, FXYD2, RBM15, PNPT1P1, RP11-340I6.6, HERC4, OR2A1, PAWR, TDRP, ADGRD2, ZNF121,
GTPBP8, ARL4D, NFE2L3, STT3B, OLA1P3, CCNG1, PCNX4, LRPPRC, SPPL3, BTF3L4, CHML, KLHL11, RP5-1000K24.2, REV3L, DUS2, SACS, ELP4, KCNV1, BCLAF1, RBBP7, INTU, NOL9, RICTOR, DST, FTLP14
